Organism: Macaca mulatta
Source: Gene Ontology annotations
Aspect: molecular function
Evidence codes: IEA electronic annotation

Genes annotated directly (1):
- CTPS1 (CTP synthase 1): enables, IEA

Further genes annotated to more specific terms (2):
NTAN1, NTAQ1

GO term: protein asparagine deamidase activity
Catalysis of the reaction: L-asparaginyl-[protein] + H2O = L-aspartyl-[protein] + NH4+.
Identifier: GO:0160260
Parent terms: is a hydrolase activity, acting on carbon-nitrogen (but not peptide) bonds, in linear amides; is a catalytic activity, acting on a protein
Child terms with annotated genes: protein-N-terminal asparagine amidohydrolase activity (2); histone H1 asparagine deamidase activity (1)
